Disease: episodic ataxia type 2
Species: Danio rerio
Database: Alliance of Genome Resources disease annotations
Description: An episodic ataxia that is characterized by periodic ataxia and nystagmus, and has material basis in autosomal dominant inheritance of mutation in the calcium channel gene CACNA1A.
Identifier: DOID:0050990
Synonyms: acetazolamide-responsive episodic ataxia syndrome; Acetazolamide-Responsive Hereditary Paroxysmal Cerebellar Ataxia; APCA; Ataxia, Familial Paroxysmal; CAPA; Cerebellar ataxia, paroxysmal, Acetazolamide-responsive
Parent terms: is a episodic ataxia; is a pathologic nystagmus
Evidence codes: IEA electronic annotation

Associated genes (2):
- cacna1aa (calcium voltage-gated channel subunit alpha1 Aa): implicated via orthology, IEA based on CACNA1A (Hsa), Cacna1a (Mmu)
- cacna1ab (calcium voltage-gated channel subunit alpha1 Ab): implicated via orthology, IEA based on CACNA1A (Hsa), Cacna1a (Mmu)
